Organism: Sus scrofa
Source: Gene Ontology annotations
Aspect: biological process
Evidence codes: IBA biological aspect of ancestor; IEA electronic annotation; ISS sequence or structural similarity

Genes annotated directly (3):
- SLC5A7 (solute carrier family 5 member 7): involved in, IEA
- SLC44A4 (solute carrier family 44 member 4): involved in, ISS
- CHAT (choline O-acetyltransferase): involved in, IBA

GO term: acetylcholine biosynthetic process
The chemical reactions and pathways resulting in the formation of acetylcholine, the acetic acid ester of the organic base choline.
Identifier: GO:0008292
Synonyms: acetylcholine anabolism; acetylcholine biosynthesis; acetylcholine formation; acetylcholine synthesis
Parent terms: is a acetylcholine metabolic process; is a biosynthetic process
